Organism: Mus musculus
Source: miEAA, NPInter mature

microRNAs (10):
mmu-miR-450b-3p, mmu-miR-1953, mmu-miR-1903, mmu-miR-1961, mmu-miR-488-3p, mmu-miR-1190, mmu-miR-194-5p, mmu-miR-1b-5p, mmu-miR-695, mmu-miR-98-5p

microRNA set: Chd9
